G1/S transition of mitotic cell cycle
Candidozyma auris, Gene Ontology annotations

The mitotic cell cycle transition by which a cell in G1 commits to S phase. The process begins with the build up of G1 cyclin-dependent kinase (G1 CDK), resulting in the activation of transcription of G1 cyclins. The process ends with the positive feedback of the G1 cyclins on the G1 CDK which commits the cell to S phase, in which DNA replication is initiated.

Identifier: GO:0000082
Parent terms: is a mitotic cell cycle phase transition; is a cell cycle G1/S phase transition
Aspect: biological process
Evidence codes: IEA electronic annotation

Genes annotated directly (3):
- B9J08_002912: acts upstream of or within, IEA
- B9J08_002497: acts upstream of or within, IEA
- B9J08_005013: acts upstream of or within, IEA
